Organism: Homo sapiens
Source: Enrichr library PFOCR Pathways 2023
Set type: genes read from a pathway figure of a published paper
Resource: https://pfocr.wikipathways.org/

Genes (9):
AXL, BCL2, MCL1, MERTK, MMP9, RALA, RALB, RHO, TYRO3

Gene set: PMC7998716 F1
Study: PMC7998716
